# cell dedifferentiation

Organism: Bos taurus
Source: Gene Ontology annotations
Aspect: biological process
Evidence codes: IEA electronic annotation

The process in which a specialized cell loses the structural or functional features that characterize it in the mature organism, or some other relatively stable phase of the organism's life history. Under certain conditions, these cells can revert back to the features of the stem cells that were their ancestors.

Genes annotated directly (3):
- FEZF1 (FEZ family zinc finger 1): involved in, IEA
- CDK6 (cyclin dependent kinase 6): involved in, IEA
- NANOG (Nanog homeobox): involved in, IEA

Identifier: GO:0043697
Parent terms: is a dedifferentiation; is a cellular developmental process
